# SALL4 (spalt like transcription factor 4)

Organism: Homo sapiens
Source: ChEA3 tissue library, skin
Content: genes co-expressed with the factor in samples of this tissue

Co-expressed genes (300):
TRIM71, LIN28A, CECR2, LIN28B, DNMT3B, USP44, CRIPTO, ACVR2B, BEND4, ADD2, SEPHS1, BNIP3P9, RIMS4, VRTN, CRYGEP, NR6A1, SNRPN, UNC5D, TUNAR, ARID3B, GRID2, L1TD1, CRIP3, RP5-1155K23.4, KIF1A,
VASH2, CAMKV, JARID2, RCOR2, ZIC3, PHC1, GABRB3, IGF2BP1, KLKB1, SALL2, FZD5, PRDM14, SYT6, ZFP42, TET1, CNTNAP2, TAFA4, NMRK2, PDZD4, PROKR1, ZDHHC19, GALNT17, JADE1, AASS, N4BP3,
PHC1P1, ANKRD18CP, KLHDC7A, SEMA6A, OTX2, KIF5C, CBX2, CALB1, ZSCAN10, ZIC5, NLN, DPPA4, TERF1, SCN4A, OGDHL, CENPVL1, RP11-141O19.1, RP11-554D14.2, SINHCAF, PIM2, YBX2, PODXL, WNK3, PDE9A, RAB17,
NANOG, TUBB2B, CTD-2561J22.2, FAM131B, MSH2, PIPOX, STRBP, FGFR4, IL17RD, UNC13A, SLC7A3, PHF21B, LL0XNC01-16G2.1, CNMD, LARP7, APELA, CBS, C13orf42, RASL11B, KIRREL2, GDF3, ABCB10P1, ZDHHC22, SYT1, FAM169A,
GABRA5, PRM1, JPH3, NKAIN1, AC124312.1, CHST4, KCNG3, JAKMIP2, TMEM132B, TRIM24, ZIC2, RP1-302G2.5, POLR3G, NAP1L3, SLC2A3, NLGN4X, PSIP1, ADCY2, KLHL23, GLDC, RP11-240B13.2, PROM1, GAL3ST3, ANOS1, RP11-168P6.2,
TEX15, LRRC3B, CACNA1I, IGSF21, CLDN6, CCDC92B, ZNF589, ANKRD24, CACNG5, TMEM178B, ALPL, GRPR, UGP2, RP11-277E18.2, MSANTD3-TMEFF1, MYCLP1, DPEP3, VWDE, LRRN1, ZNF525, CD24, ZNF732, LHFPL4, MSX2P1, LRFN2,
IGF2BP3, MAGEL2, NNAT, DGKK, EPHA1, CALCR, C16orf96, ALPK3, RPL39L, PLA2G3, SYT4, NIPSNAP1, JPH4, ZNF423, HTR7, SNAI3, FAM220CP, CRMP1, MDN1, LA16C-349E11.1, PRSS44P, RAB15, DPYSL3, ADCY5, MFSD6L,
ENTREP2, RAB3C, RAB11FIP4, KDM1A, CD200, SCAMP5, CRYGB, MCRIP2P1, LAPTM4B, ROR1, TACR3, USP28, CHST8, SCG3, PABPC1L2B, B3GNT7, SYT3, RP11-114H24.2, ADCYAP1R1, PRSS46P, USP9X, TSPAN33, COL26A1, RP11-255A11.4, RND2,
OR3A2, SYT2, NUDT10, TBX22, TCEAL5, IGSF1, ENHO, RP11-420K14.3, UCMA, FGFBP3, C19orf84, ITLN2, RP11-520B13.8, ZNF462, SMPDL3B, PROKR2, KCNK5, PDYN, AIF1L, PNMA3, LEFTY1, ZNF730, RP11-397K18.1, MED12L, PIF1,
GHRHR, FREM2, NFE2L3, IGLON5, SUPT20HL2, CELSR3, RP11-524C21.1, HIP1, GFPT2, LCK, ADCY8, RIMS3, KDR, PFAS, PCDHA11, HLA-DPB2, ZNF92, AC027612.4, TEK, MSH6, GPC4, PRSS50, GPR19, ABHD12B, NANOGP8,
PCYT1B, BUB1B, ZMYM3, MYCN, TEAD2, CPNE9, PLAAT5, NDUFB8P1, ZNF678, HRH3, PTPN5, SLC16A1, FNBP1L, CRABP1, H2BC9, NODAL, CGNL1, HTR2C, GH2, STK26, GRIK5, ADAMTS20, IQGAP2, LY6L, BNIP3P22,
ATCAY, GABRQ, TNNI3, PALM3, FRAS1, LIG3, FIMP1, KNOP1, KIF26A, TRIM28, LEFTY2, ZNF850, SET, ORC1, SOX2, TCF15, DCAF12L1, ZNF93, CTD-2537I9.19, FAM163B, ZNF398, ZNF724, KCNQ2, ATP1A2, RCC2
